sinusitis
Drosophila melanogaster, Alliance of Genome Resources disease annotations

A paranasal sinus disease involving inflammation of the paranasal sinuses resulting from bacterial, fungal, viral infection, allergic or autoimmune issues. Symptoms can include fever, weakness, fatigue, cough and congestion. There may also be mucus drainage in the back of the throat, called postnasal drip.

Identifier: DOID:0050127
Synonyms: Sinusitides
Parent terms: is a paranasal sinus disease; is a Inflammation; is a Respiratory Tract Infections
Child terms with annotated genes: maxillary sinusitis (1)
Evidence codes: IEA electronic annotation

Associated genes (12):
- Cht2 (Chitinase 2): marker via orthology, IEA based on CHIA (Hsa)
- Cht4 (Chitinase 4): marker via orthology, IEA based on CHIA (Hsa)
- Cht5 (Chitinase 5): marker via orthology, IEA based on CHIA (Hsa)
- Cht7 (Chitinase 7): marker via orthology, IEA based on CHIA (Hsa)
- Cht8 (Chitinase 8): marker via orthology, IEA based on CHIA (Hsa)
- Cht9 (Chitinase 9): marker via orthology, IEA based on CHIA (Hsa)
- Hml (Hemolectin): marker via orthology, IEA based on MUC5B (Hsa)
- lectin-24A (lectin-24A): marker via orthology, IEA based on SFTPD (Hsa)
- Pvf1 (PDGF- and VEGF-related factor 1): marker via orthology, IEA based on PDGFB (Hsa)
- Tehao (tehao): marker via orthology, IEA based on TLR2 (Hsa), TLR4 (Hsa)
- Tl (Toll): marker via orthology, IEA based on TLR2 (Hsa), TLR4 (Hsa)
- Toll-9 (Toll-9): marker via orthology, IEA based on TLR2 (Hsa)

Further genes annotated to more specific terms (1):
pll
